Curated Gene Ontology annotations of one organism
Evidence codes: ISS sequence or structural similarity

mitochondrial inner membrane (cellular component, GO:0005743)
- MT-CYB (Cytochrome b): located in, ISS

Organism: Blarina hylophaga
